NONMMUG018959
Mus musculus, miEAA, NPInter mature

microRNAs (8):
- mmu-miR-134-5p
- mmu-miR-185-5p
- mmu-miR-18a-5p
- mmu-miR-18b-5p
- mmu-miR-3473a
- mmu-miR-493-3p
- mmu-miR-5124b
- mmu-miR-882
